all-trans retinoic acid 4-hydrolase activity
Danio rerio, Gene Ontology annotations

Catalysis of the reaction: all-trans-retinoate + O2 + reduced [NADPH--hemoprotein reductase] = all-trans-(4S)-hydroxyretinoate + H+ + H2O + oxidized [NADPH--hemoprotein reductase].

Identifier: GO:0062182
Parent terms: is a retinoic acid 4-hydroxylase activity
Aspect: molecular function
Evidence codes: EXP inferred from experiment; IEA electronic annotation

Genes annotated directly (1):
- cyp26a1 (cytochrome P450 family 26 subfamily A member 1): enables, EXP PMID:8939936; IEA
